Organism: Dictyostelium discoideum
Source: Gene Ontology annotations
Aspect: biological process
Evidence codes: IBA biological aspect of ancestor; IDA direct assay; IEP expression pattern

Genes annotated directly (4):
- mhcA (myosin II heavy chain): involved in, IDA PMID:21988699
- pkbA (AKT family protein kinase): involved in, IDA PMID:10192918
- sodA (superoxide dismutase): acts upstream of or within, IEP PMID:12186757
- sodB (superoxide dismutase): acts upstream of or within, IEP PMID:12186757

Genes annotated directly: involved in, IBA (4):
hspK, catA, hspI, hspL

GO term: response to hydrogen peroxide
Any process that results in a change in state or activity of a cell or an organism (in terms of movement, secretion, enzyme production, gene expression, etc.) as a result of a hydrogen peroxide (H2O2) stimulus.
Identifier: GO:0042542
Parent terms: is a response to reactive oxygen species
